Cell type: Hematopoietic stem cell, Blood, Familial platelet disorder with a predisposition to myeloid malignancy
Species: Homo sapiens
Database: CellMarker 2.0
Cell Ontology: CL:0000037
Papers: RUNX-1 haploinsufficiency causes a marked deficiency of megakaryocyte-biased hematopoietic progenitor cells. Blood 2021 (PMID 33569577)
Tissue: Blood
Condition: Familial platelet disorder with a predisposition to myeloid malignancy

Marker genes (2):
- ITGA2B (integrin subunit alpha 2b): reported as CD41; experiment (PMID 33569577)
- CD34 (CD34 molecule): experiment (PMID 33569577)
